NADP+ catabolic process
Escherichia coli K-12, Gene Ontology annotations

The chemical reactions and pathways resulting in the breakdown of nicotinamide adenine dinucleotide phosphate (NADP+), a coenzyme that interconverts with its reduced form, NADPH, in many redox and biosynthetic reactions.

Identifier: GO:0006742
Synonyms: NADP (oxidized) catabolic process; NADP (oxidized) catabolism; NADP (reduced) catabolic process; NADP (reduced) catabolism; NADP breakdown; NADP catabolic process
Parent terms: is a purine nucleotide catabolic process; is a NADP+ metabolic process; is a pyridine nucleotide catabolic process
Aspect: biological process
Evidence codes: IBA biological aspect of ancestor

Genes annotated directly (1):
- nudC (RNA decapping hydrolase): involved in, IBA
